GO term: response to magnetism
Species: Mus musculus
Database: Gene Ontology annotations
Description: Any process that results in a change in state or activity of a cell or an organism (in terms of movement, secretion, enzyme production, gene expression, etc.) as a result of a magnetic stimulus.
Identifier: GO:0071000
Synonyms: response to magnetic stimulus
Parent terms: is a response to abiotic stimulus
Child terms with annotated genes: cellular response to magnetism (1)
Aspect: biological process
Evidence codes: IEA electronic annotation

Genes annotated directly (1):
- Sod2 (superoxide dismutase 2, mitochondrial): involved in, IEA

Further genes annotated to more specific terms (1):
Ascl1
